Genital Herpes
Homo sapiens, DisGeNET, all sources

UMLS: C0019342
Class: Disease or Syndrome

Score below 0.1, mostly text-mined (17):
- ACKR1 (atypical chemokine receptor 1 (Duffy blood group))
- THBS1 (thrombospondin 1)
- APOE (apolipoprotein E)
- GABPA (GA binding protein transcription factor subunit alpha)
- GZMB (granzyme B)
- IFI16 (interferon gamma inducible protein 16)
- IFNB1 (interferon beta 1)
- IFNG (interferon gamma)
- ITIH4 (inter-alpha-trypsin inhibitor heavy chain 4)
- NFE2L2 (NFE2 like bZIP transcription factor 2)
- PI3 (peptidase inhibitor 3)
- CTSA (cathepsin A)
- CTTNBP2 (cortactin binding protein 2)
- IFNL3 (interferon lambda 3)
- CXCL17 (C-X-C motif chemokine ligand 17)
- GEN1 (GEN1 structure-specific endonuclease)
- IFNL4 (interferon lambda 4 (gene/pseudogene))
